# cristae formation

Organism: Xenopus laevis
Source: Gene Ontology annotations
Aspect: biological process
Evidence codes: IEA electronic annotation; ISS sequence or structural similarity

The assembly of cristae, the inwards folds of the inner mitochondrial membrane.

Genes annotated directly (3):
- dnajc11.L (DnaJ heat shock protein family (Hsp40) member C11 L homeolog): acts upstream of or within, IEA
- apoo.L (apolipoprotein O L homeolog): acts upstream of or within, IEA
- apool.L (apolipoprotein O-like L homeolog): acts upstream of or within, IEA

Genes annotated directly: acts upstream of or within, ISS (5):
uqcc3.L samm50.S samm50.L chchd6.L chchd6.S

Identifier: GO:0042407
Parent terms: is a inner mitochondrial membrane organization
